Curated Gene Ontology annotations of one organism
Evidence codes: ISS sequence or structural similarity

mitochondrial inner membrane (cellular component, GO:0005743)
- mt-cyb (Cytochrome b): located in, ISS

Organism: Negaprion brevirostris
